nuclear pre-replicative complex
Aspergillus nidulans FGSC A4, Gene Ontology annotations

A protein-DNA complex assembled at eukaryotic DNA replication origins during late mitosis and G1, allowing the origin to become competent, or 'licensed', for replication. The complex normally includes the origin recognition complex (ORC), Cdc6, Cdt1 and the MiniChromosome Maintenance (Mcm2-7) proteins.

Identifier: GO:0005656
Synonyms: eukaryotic pre-replicative complex
Parent terms: is a pre-replicative complex; is a nuclear protein-containing complex; part of nucleoplasm
Aspect: cellular component
Evidence codes: IBA biological aspect of ancestor; IEA electronic annotation

Genes annotated directly (1):
- ANIA_04771 (putative ribosomal assembly complex component Ipi3): part of, IBA

Genes annotated directly: part of, IEA (6):
- ANIA_00228 (MCM DNA helicase complex subunit MCM6)
- ANIA_02491 (MCM DNA helicase complex subunit MCM2)
- ANIA_05992 (mini-chromosome maintenance complex protein 7)
- ANIA_06070 (MCM DNA helicase complex subunit MCM4)
- ANIA_07994 (MCM DNA helicase complex subunit MCM5)
- ANIA_10497 (MCM DNA helicase complex subunit MCM3)
